Phenotype: abnormal renal calcium reabsorption
Species: Mus musculus
Database: Mouse Genome Informatics, Mammalian Phenotype annotations of single-gene genotypes
Description: any anomaly in the process by which calcium ions are transported out of the renal tubules back into the bloodstream
Identifier: MP:0010111
Synonyms: abnormal kidney calcium reabsorption; abnormal renal calcium absorption; abnormal renal calcium ion reabsorption
Parent terms: is a abnormal calcium ion homeostasis; is a abnormal renal reabsorption

Genes whose perturbation gives this phenotype (4):
- Cav1 (caveolin 1, caveolae protein): Cav1<tm1Tt>/Cav1<tm1Tt> PMID:12651616
- Cldn16 (claudin 16): Cldn16<tm1.1Dmu>/Cldn16<tm1.1Dmu> PMID:20147368
- Cldn4 (claudin 4): Cldn4<tm1.1Yham>/Cldn4<tm1.1Yham> PMID:23284964
- Trpv5 (transient receptor potential cation channel, subfamily V, member 5): Trpv5<tm1Bind>/Trpv5<tm1Bind> PMID:14679186
